Organism: Homo sapiens
Source: miEAA, miRTarBase mature

microRNAs (1):
hsa-miR-335-5p

microRNA set: USH1C
